VH032
Homo sapiens, Probes & Drugs

Targets (4):
- ELOB (elongin B): biochemical pActivity 6.86
- ELOC (elongin C): biochemical pActivity 6.86
- HIF1A (hypoxia inducible factor 1 subunit alpha): biochemical pActivity 6.1
- VHL (von Hippel-Lindau tumor suppressor): biochemical pActivity 6.73; cellular pActivity 6.7
